# PMC10247733-41408 2023 863 MOESM2 ESM.pdf-574-ZNF48 ZNF48

Organism: Homo sapiens
Source: Enrichr library Rummagene transcription factors
Set type: gene sets mined from supplementary tables of open-access papers
Resource: https://rummagene.com/

Genes (32):
ZNF732, ZNF483, ZNF595, ZNF679, ZNF488, ZNF507, ZNF722, ZNF524, ZNF526, ZNF513, ZNF496, ZNF716, ZNF511, ZNF90, ZNF512B, ZNF503, ZNF486, ZNF518B, ZNF490, ZNF880, ZNF532, ZNF708, ZNF516, ZNF117, ZNF506,
ZNF521, ZNF718, ZNF726, ZNF512, ZNF518A, ZNF728, ZNF735

Study: PMC10247733
